Organism: Gallus gallus
Source: Gene Ontology annotations
Aspect: biological process
Evidence codes: IBA biological aspect of ancestor; IEA electronic annotation

Genes annotated directly (2):
- LTA4H: involved in, IBA; IEA
- LTC4S: involved in, IBA

Genes annotated directly: involved in, IEA (4):
MGST3, ALOX5, MGST2, PLA2G4A

Further genes annotated to more specific terms (1):
- GGT5 (gamma-glutamyltransferase 5)

GO term: leukotriene biosynthetic process
The chemical reactions and pathways resulting in the formation of leukotriene, a pharmacologically active substance derived from a polyunsaturated fatty acid, such as arachidonic acid.
Identifier: GO:0019370
Synonyms: leukotriene anabolism; leukotriene biosynthesis; leukotriene formation; leukotriene synthesis
Parent terms: is a leukotriene metabolic process; is a icosanoid biosynthetic process
Child terms with annotated genes: leukotriene D4 biosynthetic process (1); leukotriene A4 biosynthetic process (1)
